Disease: combined oxidative phosphorylation deficiency 44
Species: Xenopus laevis
Database: Alliance of Genome Resources disease annotations
Description: A combined oxidative phosphorylation deficiency that has material basis in homozygous or compound heterozygous mutation in the FASTKD2 gene on chromosome 2q33.
Identifier: DOID:0070424
Synonyms: COXPD44; FASTKD2-related condition
Parent terms: is a autosomal recessive disease; is a combined oxidative phosphorylation deficiency
Evidence codes: IEA electronic annotation

Associated genes (1):
- fastkd2.L (FAST kinase domains 2 L homeolog): implicated via orthology, IEA based on FASTKD2 (Hsa)
